Organism: Homo sapiens
Source: Enrichr library ARCHS4 TFs Coexp
Set type: genes whose expression correlates most with the named gene across public RNA-seq samples
Resource: http://amp.pharm.mssm.edu/archs4

Genes (299):
RBM42, RPL18, PSMD8, USP5, CDC45, PES1, ATP5F1B, UBE2S, RNASEH2A, PRPF19, NOC4L, POLD2, RBM14, UNG, CTU2, PTGES2, CFL1, MDH2, ARF1, CCDC124, GRWD1, MRPS2, SUMO3, TYMS, MCRS1,
TOMM40, MRPS26, YIF1A, PHF19, KATNB1, SSRP1, IMP4, DYNC2I2, PTBP1, PSMA7, CCNF, MRPL37, EIF4EBP1, PPP5C, RUVBL1, CHERP, ADRM1, DDX49, CCT3, GPX4, WDR18, TMEM161A, TMED9, GEMIN4, PPP1R14B,
MRPL12, EBNA1BP2, SLC52A2, TRMT61A, MRPL38, RRP9, MYBL2, TRAP1, EFTUD2, PKMYT1, TUBA1B, ILF3, HSF1, ATAD3A, NOC2L, CDC20, SRM, ESPL1, CDT1, IRF2BP1, PPIA, C1QBP, ORC1, MLF2, GET3,
MCM6, SMARCB1, YARS1, PGAM1, RCC1, NME2, ZWINT, SLC1A5, NHP2, GAPDH, TTLL12, VARS1, IDH3B, MCM4, STRA13, STIP1, EIF4A3, EIF4H, CDC37, SHMT2, GPI, PSMD13, KIFC1, SIGMAR1, CCT5,
AHSA1, TBL3, PRMT1, RANGAP1, FADD, RPL29, INCENP, ABCF2, POP7, TRMT2A, PRPF6, NELFB, APRT, CAD, EXOSC5, RAC3, RRP1B, BABAM1, EIF4G1, DUS3L, PHB1, TCOF1, WDR46, ALYREF, EIF3I,
BOP1, EMD, SGTA, PKN3, NME4, DDX39A, MCM5, RALY, DHX30, RRP7A, HNRNPAB, PMPCA, NME1, RUVBL2, TRIM28, PARP1, SLC25A10, RNPS1, TELO2, TOP1MT, RAVER1, BSG, SART1, XRCC6, SRRT,
PRMT5, POLR2E, AK2, THOC3, SND1, KHSRP, COASY, RPS2P5, EIF3G, DHX37, SLC25A6, PLK1, WDR5, BCAP31, PPM1G, RP11-343C2.11, CDCA5, U2AF2, SCAND1, SNRNP40, MAD2L2, PRPF31, PGAM5, MRPS34, POLD1,
RPS2, SSNA1, TK1, ALDOA, MCM2, POLDIP2, KIF22, LONP1, SLC29A1, IFRD2, FEN1, NDUFV1, NOP14, CDCA4, HNRNPM, AAMP, STUB1, METTL26, TCF19, DDX54, NUBP2, PRCC, PHB2, PRELID1, POLRMT,
TUBG1, AP2M1, PA2G4, NCLN, HSPA9, MRPL28, CSNK2B, PSME3, PYCR1, KLHDC3, PSMC3, MYBBP1A, PDCD11, ADISSP, H2AX, FMC1-LUC7L2, IMPDH2, EIF3B, NOLC1, CLUH, MAZ, NAXE, EIF5A, CCT4, CCDC86,
MLST8, LMNB2, STOML2, NME1-NME2, GADD45GIP1, KEAP1, EIF3C, ALG3, NUP188, SF3B4, SCAMP3, MCM7, RECQL4, YDJC, ARMC6, GART, LAS1L, CHAF1A, GCN1, IPO4, AHCY, EIF6, RAN, ZDHHC16, PSMD2,
NPM3, GPS1, MRTO4, SNRPA, DDOST, THOP1, MRPL4, MRPS12, DCTPP1, CHCHD2, RANBP1, EXOSC4, E2F1, HSPBP1, COPE, SAE1, CCT7, PSMD3, CYC1, FASTKD4, IRAK1, MYDGF, AURKAIP1, PWP2, PPP4C,
LSM4, PUF60, UBE2M, CD320, ENO1, RPL8, TUFM, PPAN, TEDC2, RPUSD1, NOP16, MPG, RRP1, LMAN2, YIF1B, MCM3, CLPP, DPH2, TMEM147, NUDC, FKBP4, DDX56, BANF1, RNF40

Gene list: FARSA human tf ARCHS4 coexpression
